Organism: Homo sapiens
Source: Rat Genome Database Pathway Ontology annotations
Evidence codes: EXP inferred from experiment

Genes annotated directly: EXP from SMPDB (60):
- ABCC8 (ATP binding cassette subfamily C member 8)
- ABCC9 (ATP binding cassette subfamily C member 9)
- ADRB1 (adrenoceptor beta 1)
- AGTR1 (angiotensin II receptor type 1)
- ALG10B (ALG10 alpha-1,2-glucosyltransferase B)
- ATP1A1 (ATPase Na+/K+ transporting subunit alpha 1)
- ATP1A2 (ATPase Na+/K+ transporting subunit alpha 2)
- ATP1A3 (ATPase Na+/K+ transporting subunit alpha 3)
- ATP1A4 (ATPase Na+/K+ transporting subunit alpha 4)
- ATP1B1 (ATPase Na+/K+ transporting subunit beta 1)
- ATP1B2 (ATPase Na+/K+ transporting subunit beta 2)
- ATP1B3 (ATPase Na+/K+ transporting subunit beta 3)
- ATP1B4 (ATPase Na+/K+ transporting family member beta 4)
- ATP2A2 (ATPase sarcoplasmic/endoplasmic reticulum Ca2+ transporting 2)
- CACNA1C (calcium voltage-gated channel subunit alpha1 C)
- CACNA1G (calcium voltage-gated channel subunit alpha1 G)
- CACNA1H (calcium voltage-gated channel subunit alpha1 H)
- CACNA2D2 (calcium voltage-gated channel auxiliary subunit alpha2delta 2)
- CACNB1 (calcium voltage-gated channel auxiliary subunit beta 1)
- CALM1 (calmodulin 1)
- CHRM2 (cholinergic receptor muscarinic 2)
- DLG1 (discs large MAGUK scaffold protein 1)
- FXYD2 (FXYD domain containing ion transport regulator 2)
- HCN4 (hyperpolarization activated cyclic nucleotide gated potassium channel 4)
- ITPR1 (inositol 1,4,5-trisphosphate receptor type 1)
- KCNA5 (potassium voltage-gated channel subfamily A member 5)
- KCND3 (potassium voltage-gated channel subfamily D member 3)
- KCNE1 (potassium voltage-gated channel subfamily E regulatory subunit 1)
- KCNE2 (potassium voltage-gated channel subfamily E regulatory subunit 2)
- KCNH2 (potassium voltage-gated channel subfamily H member 2)
- KCNIP2 (potassium voltage-gated channel interacting protein 2)
- KCNJ11 (potassium inwardly rectifying channel subfamily J member 11)
- KCNJ2 (potassium inwardly rectifying channel subfamily J member 2)
- KCNJ3 (potassium inwardly rectifying channel subfamily J member 3)
- KCNJ4 (potassium inwardly rectifying channel subfamily J member 4)
- KCNJ5 (potassium inwardly rectifying channel subfamily J member 5)
- KCNJ8 (potassium inwardly rectifying channel subfamily J member 8)
- KCNK1 (potassium two pore domain channel subfamily K member 1)
- KCNQ1 (potassium voltage-gated channel subfamily Q member 1)
- MYLK (myosin light chain kinase)
- PLCB1 (phospholipase C beta 1)
- PLN (phospholamban)
- PRKACA (protein kinase cAMP-activated catalytic subunit alpha)
- PRKAR1A (protein kinase cAMP-dependent type I regulatory subunit alpha)
- RYR2 (ryanodine receptor 2)
- SCN5A (sodium voltage-gated channel alpha subunit 5)
- SLC8A1 (solute carrier family 8 member A1)
- SNTA1 (syntrophin alpha 1)
- SNTB1 (syntrophin beta 1)
- SNTB2 (syntrophin beta 2)
- TNNC1 (troponin C1, slow skeletal and cardiac type)
- TNNC2 (troponin C2, fast skeletal type)
- TNNI1 (troponin I1, slow skeletal type)
- TNNI2 (troponin I2, fast skeletal type)
- TNNI3 (troponin I3, cardiac type)
- TNNT1 (troponin T1, slow skeletal type)
- TNNT2 (troponin T2, cardiac type)
- TNNT3 (troponin T3, fast skeletal type)
- TPM1 (tropomyosin 1)
- TPM2 (tropomyosin 2)

Pathway: dobutamine pharmacodynamics pathway
The pathway of dobutamine-target interaction and of the biochemical or physiological responses to drug. The drug is an agonist of beta 1 adrenergic receptor used in the treatment of heart failure. Genetic variations can cause differences in the response of the organism to the drug.
Identifier: PW:0002384
Parent terms: is a dobutamine drug pathway
